Organism: Mus musculus
Source: miEAA, GO Annotations indirect mature

microRNAs (79):
mmu-miR-10a-5p, mmu-miR-10b-5p, mmu-miR-1194, mmu-miR-1195, mmu-miR-1199-5p, mmu-miR-124-3p, mmu-miR-125b-5p, mmu-miR-1306-3p, mmu-miR-134-5p, mmu-miR-136-5p, mmu-miR-149-5p, mmu-miR-151-5p, mmu-miR-15a-5p, mmu-miR-17-5p, mmu-miR-181a-5p, mmu-miR-181b-5p, mmu-miR-181c-5p, mmu-miR-181d-5p, mmu-miR-186-5p, mmu-miR-1894-5p, mmu-miR-1936, mmu-miR-1943-5p, mmu-miR-1946a, mmu-miR-1946b, mmu-miR-1971,
mmu-miR-1981-5p, mmu-miR-1a-3p, mmu-miR-206-3p, mmu-miR-223-3p, mmu-miR-24-3p, mmu-miR-26a-5p, mmu-miR-290a-5p, mmu-miR-292a-5p, mmu-miR-298-5p, mmu-miR-301b-3p, mmu-miR-3063-3p, mmu-miR-3080-3p, mmu-miR-3082-5p, mmu-miR-3089-5p, mmu-miR-30e-5p, mmu-miR-3110-5p, mmu-miR-324-3p, mmu-miR-329-3p, mmu-miR-339-5p, mmu-miR-344d-3p, mmu-miR-344e-3p, mmu-miR-3473c, mmu-miR-34a-5p, mmu-miR-34b-5p, mmu-miR-34c-5p,
mmu-miR-362-3p, mmu-miR-377-3p, mmu-miR-410-3p, mmu-miR-425-5p, mmu-miR-431-5p, mmu-miR-449a-5p, mmu-miR-449b, mmu-miR-449c-5p, mmu-miR-466f-3p, mmu-miR-466i-3p, mmu-miR-466l-3p, mmu-miR-509-5p, mmu-miR-5125, mmu-miR-5135, mmu-miR-541-5p, mmu-miR-543-3p, mmu-miR-546, mmu-miR-665-3p, mmu-miR-669e-5p, mmu-miR-694, mmu-miR-695, mmu-miR-706, mmu-miR-709, mmu-miR-7b-5p, mmu-miR-804,
mmu-miR-876-5p, mmu-miR-883a-3p, mmu-miR-883a-5p, mmu-miR-883b-3p

microRNA set: blastocyst hatching (GO:0001835)
